# PMC2908510__F3

Organism: Homo sapiens
Source: Harmonizome dataset PFOCR Pathway Figure Associations 2023
Set type: pathway

Normal and Cancer-Related Functions of the p160 Steroid Receptor Coactivator (SRC) Family (Pathway Figure Optical Character Recognition, )

Genes (8):
- AR (androgen receptor)
- CSF1 (colony stimulating factor 1)
- EGFR (epidermal growth factor receptor)
- ERBB2 (erb-b2 receptor tyrosine kinase 2)
- GAB2 (GRB2 associated binding protein 2)
- IGF1 (insulin like growth factor 1)
- IRS1 (insulin receptor substrate 1)
- IRS2 (insulin receptor substrate 2)

Study: PMC2908510
Link: https://pfocr.wikipathways.org/figures/PMC2908510__F3.html
